Organism: Homo sapiens
Source: miEAA, miRTarBase mature

microRNAs (22):
hsa-miR-5571-5p, hsa-miR-4755-5p, hsa-miR-6749-3p, hsa-miR-5088-3p, hsa-miR-1268a, hsa-miR-4753-3p, hsa-miR-331-3p, hsa-miR-219a-5p, hsa-miR-532-3p, hsa-miR-6890-3p, hsa-miR-211-5p, hsa-miR-1-3p, hsa-miR-4301, hsa-miR-623, hsa-miR-6809-3p, hsa-miR-16-5p, hsa-miR-2116-3p, hsa-miR-483-3p, hsa-miR-5006-3p, hsa-miR-204-5p, hsa-miR-4704-5p, hsa-miR-3156-3p

microRNA set: CAMK2G
